Gene set: BONE CANCER CELL
Species: Homo sapiens
Database: Enrichr library TISSUES Curated 2025
Set type: genes or proteins expressed in a tissue or cell type
Resource: https://tissues.jensenlab.org/Search

Genes (169):
AARS1, ACOT12, ACP5, ACTR1A, AJAP1, ALKBH1, ALPL, ANXA2, APOBEC1, ARHGAP1, ARHGAP24, ARSJ, ATAD3B, ATP5F1C, ATP6V0D1, ATP6V1C1, ATP6V1E1, ATP6V1G2, B4GALT2, BBS9, BCL2L2, BCL2L2-PABPN1, BORA, CALM1, CALM2,
CALM3, CCDC80, CCL7, CCL8, CCT7, CCT8, CD47, CDC123, CDCA2, CDH11, CNMD, CNOT1, COL19A1, CTSK, CXCL6, CYB5D2, DDX24, DEPDC1, DKK1, DNAJC2, ELOVL5, ETAA1, ETFA, FAM13A, FOXD4,
FOXF1, FOXO1, FOXO3, FSD1, GALNT17, GDF15, GJC2, GON7, GOSR2, GPSM1, HAUS3, HDLBP, HELQ, HESX1, HNRNPC, HOXB5, HSPG2, IGFBP4, IGFBP5, IGFBP6, IL36B, ITGB3, ITM2C, KTN1, LAMC2,
LARP6, LIN7C, LIN9, MCL1, MCM3, MCTS1, MDM2, MINDY4, MKLN1, MMP9, MORN2, NEDD8, NEUROD1, NFATC4, NGEF, NGRN, NPTX1, NR1H2, NR3C1, NRAS, NRDE2, P3H2, P3H3, PAMR1, PDCD6IP,
PDZD11, PISD, PKM, POM121C, PPP2R3C, PRMT2, PRPS2, PRRT3, PSMD2, PTK2, PXDN, QSOX1, RADX, RAP1B, RAPH1, RB1CC1, RBM14-RBM4, RBMX, RILPL1, RNF41, RPP30, SCARB1, SCYL2, SERPINB3, SERPINB4,
SERPINB6, SH3BGRL, SH3D19, SLC25A25, SLC44A1, SP7, SPDL1, SS18, SSX1, SSX2, SSX2B, SSX3, STC1, STC2, STRBP, SYTL3, TCEA3, TCIRG1, TEDC2, TGIF1, TGM3, TMEM119, TMEM91, TPM3, TPR,
TRIM5, TSPAN31, TTR, TXN2, UBR7, UCK2, USP6, VEGFB, VIM, XPO5, XYLT2, YIPF2, ZBED8, ZFYVE28, ZNF12, ZNF211, ZNF429, ZNF628, ZNF695
